Organism: Mus musculus
Source: miEAA, miRWalk GO mature

microRNAs (4):
- mmu-miR-223-3p
- mmu-miR-19b-3p
- mmu-miR-301b-3p
- mmu-miR-142a-3p

microRNA set: GO0045721 negative regulation of gluconeogenesis
